LINC00528 (Homo sapiens): relations recorded in curated interaction databases

LINC00528 interacts with NUP160 (BioGRID) [PMID 24927568].